# Hypoplasia of the epiglottis

Organism: Homo sapiens
Source: Human Phenotype Ontology gene annotations

Hypoplasia of the epiglottis.

Genes with this phenotype in their diseases (11):
- CILK1 (ciliogenesis associated kinase 1): endocrine-cerebro-osteodysplasia syndrome (OMIM:612651, 2/3)
- FGF10 (fibroblast growth factor 10): Lacrimoauriculodentodigital syndrome (ORPHA:2363, very rare)
- FGFR2 (fibroblast growth factor receptor 2): Lacrimoauriculodentodigital syndrome (ORPHA:2363, very rare)
- FGFR3 (fibroblast growth factor receptor 3): Lacrimoauriculodentodigital syndrome (ORPHA:2363, very rare)
- FREM2 (FRAS1 related extracellular matrix 2): Fraser syndrome 2 (OMIM:617666, 1/4)
- GLI3 (GLI family zinc finger 3): Pallister-Hall syndrome (OMIM:146510)
- NEK1 (NIMA related kinase 1): Orofaciodigital syndrome type 2 (ORPHA:2751, occasional); short-rib thoracic dysplasia 6 with or without polydactyly (OMIM:263520)
- PRRX1 (paired related homeobox 1): agnathia-otocephaly complex (OMIM:202650, 1/1)
- SETBP1 (SET binding protein 1): Schinzel-Giedion syndrome (ORPHA:798, very rare)
- SF3B4 (splicing factor 3b subunit 4): Nager acrofacial dysostosis (OMIM:154400)
- TBC1D32 (TBC1 domain family member 32): orofaciodigital syndrome IX (OMIM:258865)

Identifier: HP:0005349
Synonyms: Hypoplastic epiglottis
Parent terms: is a Aplasia/Hypoplasia of the Epiglottis
